Organism: Caenorhabditis elegans
Source: Gene Ontology annotations
Aspect: cellular component
Evidence codes: IBA biological aspect of ancestor

Genes annotated directly (1):
- rpom-1: part of, IBA

GO term: mitochondrial DNA-directed RNA polymerase complex
A DNA-directed RNA polymerase complex located in the mitochondrion. Mitochondrial RNA polymerase is composed of two subunits, a catalytic core, which resembles the enzymes from bacteriophage T7 and T3, and a specificity factor required for promoter recognition, which is similar to members of the eubacterial sigma factor family. In S. cerevisiae, these are encoded by the nuclear genes RPO41 and MTF1 and the specificity factor, required for promoter recognition and initiation, is not present in the elongating form.
Identifier: GO:0034245
Synonyms: mitochondrial RNA polymerase holoenzyme complex
Parent terms: is a DNA-directed RNA polymerase complex; is a mitochondrial protein-containing complex
